Transcription factor: ZNF90 (zinc finger protein 90)
Species: Homo sapiens
Database: ChEA3, ARCHS4 co-expression library
Content: the 300 genes whose expression follows the factor's most closely across public RNA-seq samples

Co-expressed genes (300):
SNX22 HYPK NANOG GEMIN6 ZBTB8B ZBTB8A ZNF850 IGHD1-1 IGHD1-14 IGHD1-20 IGHD1-26 IGHD1-7 IGHD1OR15-1A IGHD1OR15-1B IGHD2-21 IGHD4-11 IGHD4-17 IGHD4-23 IGHD4-4 IGHD4OR15-4A IGHD4OR15-4B IGHD5-12 IGHD5-18 IGHD5-24 IGHD5-5
IGHD5OR15-5A IGHD5OR15-5B IGHD6-13 IGHD6-19 IGHD6-25 IGHD6-6 IGHD7-27 IGHVIII-22-2 TRBD1 TRDD1 TRDD2 TRDD3 NMTRS-TGA3-1 TRIM60P10Y ELOCP4 TMEM266 IGHD3OR15-3A IGHD3OR15-3B TSPY21P ELOCP13 KRTAP5-14P YWHAEP2 RBM22P2 ZNF793 TSPY16P
MTND3P3 IGHD2OR15-2A IGHD2OR15-2B P2RX5-TAX1BP3 FAM221A ZNF556 ELOCP9 RPL39L CA5A CDY8P ZFP42 PTCD1 MTND3P20 ZNF713 LRTOMT SCLY TSLIG3C FAM124A BOLA2 RPS6P20 TAOK2 IGKV2D-36 TCF23 BLTP2 ATG10
PDE4C TSLIG1 RPL36A-HNRNPH2 ELOCP10 ELOCP34 NACA4P ZNF665 ZNF716 FAM168B AKT1 ZNF320 GANAB MINK1 RPLP0P2 RAD9A ANKRD19P APH1A METTL2A ISY1-RAB43 NPFFR1 PPP1R9B IZUMO2 RHBG MORN3 GNB1
RPL3P2 CRIPTOP1 SHOX USP9YP24 UPF1 SNRPD1 MTFMT TLCD2 MARVELD3 ATXN7L3 BRK1P2 XPNPEP3 PCDHB1 TRIM73 NDUFV3 NKAP INPPL1 ZNF724 SLC5A5 MOGAT3 POLR3K OR7D2 ZNF891 MRPS17P1 SZRD1
AP4S1 VASH2 TMA7 RPL34 SEC61A1 ZBTB3 CNR2 ATP1A4 MYO15A PRKACA MRPS17 DAND5 GLB1L3 GAPDHP72 ZNF554 IGHVII-67-1 ABHD12B HCAR1 U2AF2 SDF4 TERF1 CATSPERG MOGS GINS4 NMNAT1
RAB35 FAM120A SH3BP5L ZNF431 NUCB1 TLN1 PDZD7 CRIPTO GRINA NFE2L1 SMG5 PKD1L2 CHPF2 PCLAF ZNF626 BAG6 MYH9 ANKRD52 CIC MGAT4B PPP6R1 ZNF826P NSRP1 TMEM105 DPPA4
PRR19 UBE2V1P7 PICALM PRRC2A SLIRP CHURC1-FNTB DNAJC5 USP5 SKA1 FAAP24 ZNF726 HDLBP ELOCP17 LRRC59 SLC26A8 P4HB RAB1B E2F3P2 TBC1D9B APOBEC3D PLXNB2 SLC25A45 C5AR2 IDO2 CRIPTO3
MFN2 ZNF506 RBMY2UP ZNF486 LYRM4 ZNF70 ZYG11A ZNF8 L1TD1 ZNF208 CEACAM22P ZNF674 NOP9 SALL4 SEC16A KDM5C PRPF19 IHO1 NDUFA3 SLC35E3 ATP5F1EP2 GJC1 CENPB GTF2IRD2 MPV17L
RPS6KA5 NEURL4 PET100 PLEKHM2 RPAIN RPS6KA6 AFMID HDGF EFCAB11 MARVELD2 SNRPF SBF1 SH2D3A MTPN PIF1 CCDC150 ANAPC2 DMC1 TRIM72 KCNG4 SLC36A2 LRRC57 AS3MT FLII EIF4G1
CDC42BPB ELOC BNIP3P28 ZNF738 ARF3 SLC52A1 BCAS4 EHBP1L1 NR6A1 ADD1 COMMD6 ZNF383 ZDHHC5 PGBD4 NELFB RDH13 CAPNS1 SREBF2 TMEM259 ACBD7 BTBD7P1 LSM5 ATP6V1C2 ARHGEF2 ELOCP33
LDHBP1 CACYBPP2 CHMP4B SNRNP70 ZNF99 ZNF273 CYP3A43 PCNX3 PSPN PRKCSH TERB1 COX17 LASP1 ZNF829 LRRC36 HINFP DVL1 USHBP1 KNOP1 FBXO48 ZNF101 ZNF814 GPR107 HEPACAM NIFKP4
